# GO0008324 cation transmembrane transporter activity

Organism: Homo sapiens
Source: miEAA, miRWalk GO mature

microRNAs (25):
hsa-let-7b-5p hsa-let-7d-5p hsa-miR-1-3p hsa-miR-10a-5p hsa-miR-124-3p hsa-miR-128-3p hsa-miR-130b-3p hsa-miR-132-3p hsa-miR-155-5p hsa-miR-16-5p hsa-miR-193b-3p hsa-miR-196a-5p hsa-miR-21-5p hsa-miR-22-3p hsa-miR-221-3p hsa-miR-26b-5p hsa-miR-28-3p hsa-miR-31-5p hsa-miR-335-5p hsa-miR-342-3p hsa-miR-421 hsa-miR-423-3p hsa-miR-501-5p hsa-miR-92b-3p hsa-miR-93-5p
